Set: thyroid cancer cell line
Species: Homo sapiens
Database: Harmonizome dataset TISSUES Text-mining Tissue Protein Expression Evidence Scores
Set type: tissue
Association: protein-tissue associations from automated text-mining of biomedical literature
Measurement: association by text-mining

Genes (587):
TPCN1, RET, SLC5A5, TRAF3IP2, CALCA, RFC2, IL17A, ACTR3B, ADAT2, MRO, TRAF6, CHST14, PAX8, TSHR, TG, NAA25, TMEM184C, WDR3, AKT1, CCDC6, IL17RC, IL17RA, PRPF6, TRAF5, ZNF20,
IL17RB, IKBKE, ZNF121, PTCH1, TP53, RTN4IP1, ADGRE5, CEACAM4, PTEN, CDC40, PPRC1, TMA7, MTOR, PGK1, SLC26A4, CCND1, BRAF, SST, PCF11, PRKN, DEFB114, RPL41, MIR183, TNFSF10, SSH3,
SSTR2, NKX2-1, DDX46, MAN1A2, CASP3, HRAS, ASCL1, CDH1, PRPF18, RREB1, TRAF3, DUOXA2, MADD, RPL31, TPO, HSP90AA1, BCAS4, SSH2, TUB, RASSF5, USP25, RASSF10, IL17C, BAX, TAF10,
ACTR1A, RAB1A, RBFOX1, ABI3BP, SSTR5, GAPDH, ACTR1B, GAB1, CD4, EXOSC5, TCP11, HPGD, MMP2, TNFSF8, PABPC1, NKAP, RPL30, PIK3CA, YEATS4, PLS1, IL2, PDE1C, TNFSF13B, ZHX2, NIM1K,
BTG1, DIO1, PKN1, EGFR, MIR346, CALCR, SSTR1, RPS6KB1, TGFB1, THRB, ANXA5, RASSF3, RASSF6, CXCL1, RBM23, PHKG2, GUSB, IL17RE, BTD, MMP9, ESR1, PAK1, IL17RD, IL25, RPL10,
EEF1B2, CBS, EEF2, EIF4A3, CEACAM7, BCAS3, RASSF1, BCL2L11, DACT2, UBE2G1, PRKCA, ENO1, H3C8, H3C12, H3C7, H3C11, H3C4, H3C2, TPM1, ADAP1, ZNF197, CD44, RASIP1, HDAC9, CDKN1A,
PDCL3, FGF12, CD40, CTDSPL, EXOSC8, DNTT, RPL29, PCM1, H3C6, PIGF, S100A4, FN1, VEGFA, CASR, CHGA, RPL3, MIR130B, H3C3, H3C10, TNF, CD248, H3C1, ARF4, STPG1, NAA10,
PRPF3, JUN, PAK6, CDKN2A, GPD1, ADORA3, RASSF2, TIMP1, LGALS3, MIR197, PTGS2, PRPF19, PARP1, AP1G1, UBE2G2, SAV1, FLT1, PPIA, FLCN, IL17F, HNF1B, TNFRSF1A, PRIMA1, PRKACA, FGF1,
TKTL1, DAPK1, EIF5, CDKN1B, TIPARP, DUSP6, CCK, SSH1, ERCC3, UBP1, ARF1, IGF1, PSME3, CYP24A1, KAT5, MIR191, MADCAM1, EXOC3, HLTF, CD58, MIR221, CD40LG, OXR1, PAM16, S100A13,
ID1, KAT7, RAC3, RAC1, PLAU, RXRG, KRT84, GADD45A, MIR25, CASP8, SUMF2, STAT3, NRP2, CA9, GHRL, NBN, BCL2L1, MAP1LC3B, MET, PPARG, SHOX2, CDC7, EIF2AK2, GSK3B, RIMS1,
FOS, STK3, CDK4, SRF, LDHB, SKP1, MT1G, SHC3, PTTG1, PDE1B, PROM1, EEF1A1P6, TIMP3, RAB27B, MIR17, CDK6, PCCA, LDHA, ENO2, TRAF4, DUSP4, TACC3, AURKC, NRAS, MYH10,
DEFB4A, PTHLH, INSL3, TERT, ID3, BMF, BIRC5, CALCB, MAP2K1, HNF4A, STK26, NANOG, NECTIN1, MIR100, TPI1, MIR19A, DUSP5, CDC42, RPIA, NNMT, UBE2N, SCRT1, HSPA4, HES2, CDIPT,
CARD9, COL18A1, CEBPD, CTSL, TPX2, TPM3, AXIN1, RLN2, SRC, SNED1, PROC, MAGEA4, MAGEA1, DVL2, MAGEA3, RORC, TIMP4, SNORA29, RPSA, TXNRD2, CITED1, HOXB5, BAG3, BIRC2, GADD45G,
VEGFD, SMPD1, GHSR, ITGAV, DUSP1, TXNL1, BIRC3, FOXE1, STMN2, CA12, USF2, HNRNPU, SFN, BUB1, MAZ, TLN1, CSRP3, SLC7A5, FADD, CNR2, THBS1, TSG101, ESRRA, FGF17, MBOAT4,
SHC1, UGT2B17, TMSB10, LY6E, MMP1, RXFP2, FGG, PTPRJ, BAG1, CTSD, UPRT, PAX1, PSPN, MAPK9, SCGB2A2, ITPA, TNFSF14, IL1A, EEF1A1, UBE2D2, BUB1B, SKP2, HES6, ATF1, TLR10,
MMP11, ALOX15, FSTL3, MIR31, FLOT1, SLCO4A1, YY1, CAPN1, FLNB, TRAC, XIAP, RECK, AIFM1, NFKBIZ, SCTR, VCAM1, CD48, FFAR4, SEM1, MMP10, RPL13A, BCL3, GPER1, APBB1, HSF1,
PLCG2, CST3, CCN2, NME1, S1PR3, CD276, TFG, CD86, BCO1, MMP14, MLNR, SPINK1, GABARAP, MMP3, RAMP3, CD244, KCNH2, HTRA2, MAP3K20, USF1, SDHA, CEACAM5, PAX9, PPP3R1, ZEB1,
GFRA1, CD80, MLC1, ANXA6, IGBP1, OR10A4, EPS15, OGT, E2F1, IL1B, FAT1, GART, NPB, MBP, ATF2, PGAM2, FANCD2, SNAI1, RAMP1, IRAK4, FRS2, PRDX2, NPAT, FZD1, HEY2,
HSPB1, FBXW7, VIM, CTLA4, CDR1, SIRT3, FOXO3, PGAM1, RAD50, KLF4, CUL1, CGB7, BPGM, GRP, NDRG1, AGER, SDHB, CGB5, TUBA1A, TIMP2, PGC, TCF7, FST, CGB3, CGB8,
TLX3, ENPP2, SOX2, TCF7L2, IL2RG, GDNF, TRH, KIF15, FOXP3, CST4, REL, CHGB, CILK1, ABCG2, POU4F2, TPH1, CCR4, S1PR2, EIF4EBP1, CEACAM1, GCG, PLD2, DBH, IGFBP6, FOSL1,
CCNA2, CCNB1, DPP7, GRAP2, TNFRSF10B, CD63, KAT2B, HK2, THY1, ADAM17, MCM8, CSN2, IL6, SERPINE1, CASP2, GCGR, ESR2, S1PR1, PDPN, PCYT1A, DNMT3B, VEGFC, CDC25C, PCSK2, CCND3,
MMP13, HDAC1, ANPEP, FXYD5, EPOR, ACTB, GFI1, FDFT1, MAPKAPK2, LCN2, IL2RA, PCSK1, P2RY2, EGR1, ACTG1, TBK1, CASP9, RPS27A, SKAP2, S100A6, CAV2, MAPK14, EPHA2, MDM2, CORT,
HSPG2, PHF1, HMGA2, LEPR, CYP20A1, PAM, MMP7, HEY1, NTS, MTHFR, MBTPS1, ICAM1, OSTC, SYP, CXCL10, MCM7, PLCG1, LAMA2, HNF1A, WAS, SLC2A1, TKT, GLI1, SLC35A2, ITGA4,
MCF2, PDGFB, CAV1, FGF7, ENGASE, MRPS7, GOLPH3, GZMB, NF1, LPO, CD99, EPO
